amino acid import
Arabidopsis thaliana, Gene Ontology annotations

The directed movement of amino acids into a cell or organelle.

Identifier: GO:0043090
Synonyms: amino acid uptake
Parent terms: is a amino acid transport
Aspect: biological process
Evidence codes: IDA direct assay; IMP mutant phenotype

Genes annotated directly (4):
- AAP1 (amino acid permease 1): acts upstream of or within, IMP PMID:19392706
- CAT8 (cationic amino acid transporter 8): involved in, IDA PMID:20111724
- LHT1 (lysine histidine transporter 1): acts upstream of or within, IMP PMID:16816136
- SIAR1 (nodulin MtN21 /EamA-like transporter family protein): acts upstream of or within, IDA PMID:22312005
